Parkinson disease
Mus musculus, miEAA, MNDR precursor

microRNAs (20):
mmu-mir-125a, mmu-mir-743b, mmu-mir-146a, mmu-mir-376c, mmu-mir-27b, mmu-mir-122, mmu-mir-671, mmu-mir-15a, mmu-mir-874, mmu-mir-341, mmu-mir-1193, mmu-let-7b, mmu-mir-26b, mmu-mir-25, mmu-mir-153, mmu-mir-214, mmu-mir-30a, mmu-mir-490, mmu-mir-871, mmu-mir-295
